microRNA set: ABCA10
Species: Homo sapiens
Database: miEAA, NPInter mature

microRNAs (33):
hsa-miR-548t-5p, hsa-miR-655-3p, hsa-miR-302a-3p, hsa-miR-34a-3p, hsa-miR-93-3p, hsa-miR-373-3p, hsa-miR-369-3p, hsa-miR-103a-2-5p, hsa-miR-17-3p, hsa-miR-20a-3p, hsa-miR-410-3p, hsa-miR-372-3p, hsa-miR-520a-3p, hsa-miR-520c-3p, hsa-miR-576-3p, hsa-miR-106b-3p, hsa-miR-107, hsa-miR-20b-3p, hsa-miR-520b-3p, hsa-miR-3143, hsa-miR-3120-3p, hsa-miR-144-3p, hsa-miR-520d-3p, hsa-miR-302b-3p, hsa-miR-526b-3p,
hsa-miR-302c-3p, hsa-miR-106a-3p, hsa-miR-590-3p, hsa-miR-520e-3p, hsa-miR-302d-3p, hsa-miR-519d-3p, hsa-miR-302e, hsa-miR-448
